# Cornelia de Lange syndrome 5

Organism: Xenopus tropicalis
Source: Alliance of Genome Resources disease annotations
Evidence codes: IEA electronic annotation

A Cornelia de Lange syndrome that has material basis in by mutation in the HDAC8 gene on chromosome Xq13.

Associated genes (1):
- hdac8 (histone deacetylase 8): implicated via orthology, IEA based on HDAC8 (Hsa), Hdac8 (Mmu)

Identifier: DOID:0080509
Synonyms: CDLS5; HDAC8-RELATED CONDITION
Parent terms: is a X-linked dominant disease; is a Cornelia de Lange syndrome
